# Phosphatidylinositol 3-kinase complex

Organism: Homo sapiens
Source: Enrichr library Jensen COMPARTMENTS
Set type: proteins located in a subcellular compartment
Resource: http://compartments.jensenlab.org/

Genes (19):
ATG14, BECN1, MPPH, MTOR, NRBF2, PIK3C2A, PIK3C2B, PIK3C2G, PIK3C3, PIK3CA, PIK3CB, PIK3CD, PIK3CG, PIK3R1, PIK3R2, PIK3R3, PIK3R4, PIK3R5, VAC14
